Disease: Refractory Breast Carcinoma
Species: Homo sapiens
Database: DisGeNET, all sources
UMLS: C4688316
Class: Neoplastic Process

Score below 0.1, mostly text-mined (13):
- ERBB2 (erb-b2 receptor tyrosine kinase 2)
- ALB (albumin)
- ANXA4 (annexin A4)
- CALU (calumenin)
- CYP19A1 (cytochrome P450 family 19 subfamily A member 1)
- ESR1 (estrogen receptor 1)
- SP1 (Sp1 transcription factor)
- STAT1 (signal transducer and activator of transcription 1)
- UGCG (UDP-glucose ceramide glucosyltransferase)
- TLR7 (toll like receptor 7)
- OSBPL5 (oxysterol binding protein like 5)
- EPHA10 (EPH receptor A10)
- CD24 (CD24 molecule)
